Gene list: physiology variant WBPhenotype:0000519
Species: Caenorhabditis elegans
Database: WormEnrichr library Phenotypes WormBase 2018
Set type: genes associated with a phenotype

Genes (27):
acdh-1 C23H5.8 cey-2 cey-4 cpi-1 ctl-1 cyp-37A1 daf-22 dhs-28 dpy-14 dpy-17 elo-5 F46F11.7 fat-2 gei-15 gld-1 hsp-12.6 icl-1 itsn-1 mtl-2 nkb-3 nuo-1 pab-2 rol-6 sqt-2
T08G5.1 unc-50
